Disease: autosomal recessive nonsyndromic deafness 89
Species: Xenopus tropicalis
Database: Alliance of Genome Resources disease annotations
Description: An autosomal recessive nonsyndromic deafness that has material basis in mutation in the KARS gene on chromosome 16q23.
Identifier: DOID:0110534
Synonyms: AUTOSOMAL RECESSIVE NONSYNDROMIC HEARING LOSS 89; DEAFNESS, AUTOSOMAL RECESSIVE 89; DFNB89
Parent terms: is a autosomal recessive nonsyndromic deafness
Evidence codes: IEA electronic annotation

Associated genes (1):
- kars1 (lysyl-tRNA synthetase 1): implicated via orthology, IEA based on KARS1 (Hsa), KRS1 (Sce)
